Organism: Mus musculus
Source: Gene Ontology annotations
Aspect: biological process
Evidence codes: IEA electronic annotation; ISO sequence orthology

Genes annotated directly (3):
- Cd40 (CD40 antigen): involved in, IEA; ISO
- Dgkq (diacylglycerol kinase, theta): involved in, IEA; ISO
- Egfr (epidermal growth factor receptor): involved in, IEA; ISO

GO term: positive regulation of protein kinase C signaling
Any process that increases the frequency, rate, or extent of a series of reactions, mediated by the intracellular serine/threonine kinase protein kinase C, which occurs as a result of a single trigger reaction or compound.
Identifier: GO:0090037
Synonyms: positive regulation of protein kinase C signalling cascade
Parent terms: is a regulation of protein kinase C signaling; is a positive regulation of intracellular signal transduction
Regulates: positively regulates protein kinase C signaling
